Pathway: Mitochondrial Beta-Oxidation of Short Chain Saturated Fatty Acids
Species: Mus musculus
Database: PathWhiz, Enrichment Map gene sets
Identifier: PW000171
Note: members projected from human orthologs

Genes (7):
Acaa2, Acadl, Acads, Acat1, Echs1, Hadh, Hsd17b10
